regulation of development, heterochronic (GO:0040034)
Caenorhabditis elegans, WormEnrichr library Coexpression Predicted GO Biological Process 2018

Set type: genes predicted for the term from their co-expression with genes already linked to it

Genes (200):
aat-3, ace-2, acy-3, aex-3, afd-1, agef-1, ajm-1, alg-1, ama-1, apa-2, atgp-1, atx-2, B0198.3, blmp-1, bug-1, C24A8.6, camt-1, cbp-1, cdh-3, cfi-1, che-3, clec-78, coh-1, col-99, crb-1,
cst-2, daf-2, daf-3, daf-4, daf-5, daf-8, deb-1, dep-1, dgk-1, dlg-1, dpy-23, dre-1, dys-1, eat-17, eat-6, eef-1A.2, egl-10, egl-15, egl-19, egl-2, egl-30, egl-4, egl-43, egl-44, egl-8,
emb-9, epg-5, eps-8, etr-1, exc-7, F26A10.2, F43B10.1, frm-1, frm-3, gap-1, gap-2, gbb-1, gbf-1, gck-4, gon-1, gon-2, gpb-1, grh-1, grk-2, hda-4, hecd-1, hgap-2, hif-1, hlb-1, hlh-30,
hpo-11, jac-1, jph-1, kpc-1, ldb-1, let-2, let-526, let-756, let-765, let-805, lin-14, lin-17, lin-2, lin-59, lit-1, lrch-1, lrk-1, lrp-1, lrp-2, madd-2, magi-1, mbl-1, mca-3, mdt-15, mef-2,
mep-1, mig-6, mml-1, mnk-1, mrck-1, mrp-1, myrf-1, myrf-2, ncr-1, nep-2, nkb-1, nlg-1, nsy-1, nurf-1, nxf-1, olrn-1, pac-1, pad-1, par-1, pcf-11, pde-6, pezo-1, phkb-1, plc-1, plx-1,
plx-2, pry-1, ptp-3, rbc-1, rig-6, rpm-1, sam-10, sca-1, sdc-3, sea-2, sec-16A.2, sel-2, set-16, set-26, sfa-1, shn-1, slo-1, sma-1, sma-9, snrp-200, spc-1, sqd-1, src-1, ssl-1, sup-26,
sup-37, syd-1, syg-1, syg-2, tax-6, tbc-14, tbc-17, ten-1, tftc-1, tln-1, tmc-1, toca-1, tol-1, tpa-1, tsg-101, tsp-14, ttx-1, tub-2, unc-10, unc-103, unc-116, unc-13, unc-16, unc-2, unc-26,
unc-33, unc-34, unc-44, unc-49, unc-51, unc-53, unc-68, unc-7, unc-70, unc-73, unc-79, unc-82, unc-83, uso-1, vab-1, vab-10, vab-19, vps-50, xrn-1, Y56A3A.2, zag-1, ZC190.4, zfh-2, zfp-1, zoo-1
